Relations of Homo sapiens SLC9A4 in curated interaction databases, through Pathway Commons

SLC9A4 interacts with CHP1 (BioGRID/HPRD) [PMID 12576672]; CHP2 (BioGRID) [PMID 12576672]; IL37 (BioGRID) [PMID 33961781]; RNF181 (BioGRID) [PMID 33961781].